microRNA set: Heart Diseases
Species: Rattus norvegicus
Database: miEAA, miRWalk Diseases mature

microRNAs (1):
rno-miR-21-5p
